# Crush Syndrome

Organism: Rattus norvegicus
Source: Rat Genome Database disease ontology annotations
Evidence codes: IDA direct assay

Severe systemic manifestation of trauma and ischemia involving soft tissues, principally skeletal muscle, due to prolonged severe crushing. It leads to increased permeability of the cell membrane and to the release of potassium, enzymes, and myoglobin from within cells. Ischemic renal dysfunction secondary to hypotension and diminished renal perfusion results in acute tubular necrosis and uremia.

Genes annotated directly (1):
- Mb (myoglobin): IDA PMID:12558149

Identifier: DOID:9000921
Synonyms: Crush Syndromes
Parent terms: is a syndrome; is a Traumatic Shock; is a Crush Injuries
